microRNA set: BRD4
Species: Homo sapiens
Database: miEAA, TransmiR Transcription factors precursor

microRNAs (1119):
hsa-mir-450a-2, hsa-mir-2467, hsa-mir-8064, hsa-mir-32, hsa-mir-1208, hsa-mir-142, hsa-mir-100, hsa-mir-5700, hsa-mir-1203, hsa-mir-664b, hsa-mir-5702, hsa-mir-4293, hsa-mir-3180-5, hsa-mir-12133, hsa-mir-92b, hsa-mir-6719, hsa-mir-216a, hsa-mir-3941, hsa-mir-6840, hsa-mir-941-1, hsa-mir-4474, hsa-mir-21, hsa-mir-3160-1, hsa-mir-3692, hsa-mir-4473,
hsa-mir-7843, hsa-mir-3120, hsa-mir-511, hsa-mir-1256, hsa-mir-4632, hsa-mir-7156, hsa-mir-34c, hsa-mir-6782, hsa-mir-330, hsa-mir-6074, hsa-mir-4753, hsa-mir-3185, hsa-mir-185, hsa-mir-940, hsa-mir-3671, hsa-mir-1302-10, hsa-mir-3130-2, hsa-mir-3913-1, hsa-mir-3660, hsa-mir-1180, hsa-mir-936, hsa-mir-5088, hsa-mir-1181, hsa-mir-6890, hsa-mir-29c,
hsa-mir-4710, hsa-mir-4642, hsa-mir-6885, hsa-mir-606, hsa-mir-3180-2, hsa-mir-6823, hsa-mir-4277, hsa-mir-6860, hsa-mir-6132, hsa-mir-554, hsa-mir-4695, hsa-mir-6124, hsa-mir-766, hsa-mir-3180-4, hsa-mir-6809, hsa-mir-6758, hsa-mir-6726, hsa-mir-1302-4, hsa-mir-4723, hsa-mir-611, hsa-mir-6759, hsa-mir-4720, hsa-mir-4317, hsa-mir-6732, hsa-mir-148a,
hsa-mir-1539, hsa-mir-7705, hsa-mir-4724, hsa-mir-4797, hsa-mir-24-1, hsa-mir-6076, hsa-mir-4757, hsa-mir-4677, hsa-mir-4256, hsa-mir-2277, hsa-mir-604, hsa-mir-6846, hsa-mir-4267, hsa-mir-6878, hsa-mir-4781, hsa-mir-12131, hsa-mir-3115, hsa-mir-4741, hsa-mir-4637, hsa-mir-548am, hsa-mir-877, hsa-mir-937, hsa-mir-4441, hsa-mir-19b-1, hsa-mir-8055,
hsa-mir-26a-2, hsa-mir-4745, hsa-mir-4522, hsa-mir-219a-1, hsa-mir-4480, hsa-mir-597, hsa-mir-939, hsa-mir-6874, hsa-mir-4517, hsa-mir-4280, hsa-mir-4714, hsa-mir-6753, hsa-mir-7108, hsa-mir-3909, hsa-mir-6125, hsa-mir-1293, hsa-mir-105-1, hsa-mir-3116-1, hsa-mir-6505, hsa-mir-4513, hsa-mir-301a, hsa-mir-885, hsa-mir-1226, hsa-mir-4777, hsa-mir-503,
hsa-mir-3652, hsa-mir-4649, hsa-mir-4660, hsa-mir-647, hsa-mir-4326, hsa-mir-6812, hsa-mir-4434, hsa-mir-7106, hsa-mir-6892, hsa-mir-548p, hsa-mir-3154, hsa-mir-548c, hsa-mir-5687, hsa-mir-1271, hsa-mir-6853, hsa-mir-3126, hsa-mir-4755, hsa-mir-637, hsa-mir-4315-2, hsa-mir-548f-5, hsa-mir-3146, hsa-mir-10399, hsa-mir-1252, hsa-mir-4472-2, hsa-mir-6789,
hsa-mir-4498, hsa-mir-146b, hsa-mir-4479, hsa-mir-624, hsa-mir-1306, hsa-mir-145, hsa-mir-6727, hsa-mir-6786, hsa-mir-635, hsa-mir-324, hsa-mir-96, hsa-mir-34b, hsa-mir-203b, hsa-mir-3666, hsa-mir-4749, hsa-mir-4667, hsa-mir-12122, hsa-mir-942, hsa-mir-101-2, hsa-mir-4708, hsa-mir-1469, hsa-mir-6742, hsa-mir-3978, hsa-mir-4802, hsa-mir-6797,
hsa-mir-6790, hsa-mir-7114, hsa-mir-155, hsa-mir-425, hsa-mir-3150a, hsa-mir-6081, hsa-mir-3650, hsa-mir-181c, hsa-mir-6737, hsa-mir-1233-2, hsa-mir-3661, hsa-mir-4265, hsa-mir-7846, hsa-mir-1538, hsa-mir-3926-2, hsa-mir-3156-2, hsa-mir-3162, hsa-mir-10526, hsa-mir-3175, hsa-mir-7110, hsa-mir-4804, hsa-mir-5093, hsa-mir-3140, hsa-mir-1470, hsa-mir-1268b,
hsa-mir-4296, hsa-mir-4664, hsa-mir-1260b, hsa-mir-424, hsa-mir-196b, hsa-mir-6861, hsa-mir-147b, hsa-mir-7851, hsa-mir-3143, hsa-mir-18a, hsa-mir-5090, hsa-mir-10392, hsa-mir-6838, hsa-mir-3064, hsa-mir-548h-2, hsa-mir-128-2, hsa-mir-6829, hsa-mir-4739, hsa-mir-3155a, hsa-mir-6501, hsa-mir-3156-3, hsa-mir-8072, hsa-mir-648, hsa-mir-7157, hsa-mir-4453,
hsa-mir-4668, hsa-mir-4506, hsa-mir-186, hsa-mir-4799, hsa-mir-3192, hsa-mir-4519, hsa-mir-6778, hsa-mir-4742, hsa-mir-6849, hsa-mir-34a, hsa-mir-3196, hsa-mir-3926-1, hsa-mir-4784, hsa-mir-4688, hsa-mir-4322, hsa-mir-3164, hsa-mir-6738, hsa-mir-3189, hsa-mir-6728, hsa-mir-11181, hsa-mir-5006, hsa-mir-3654, hsa-mir-4769, hsa-mir-548e, hsa-mir-4485,
hsa-mir-3165, hsa-mir-4324, hsa-mir-8082, hsa-mir-4796, hsa-mir-1207, hsa-mir-6729, hsa-mir-4692, hsa-mir-6821, hsa-mir-6883, hsa-mir-6827, hsa-mir-1302-2, hsa-mir-9-2, hsa-mir-4803, hsa-mir-6820, hsa-mir-7854, hsa-mir-6859-3, hsa-mir-4307, hsa-mir-581, hsa-mir-30d, hsa-mir-9898, hsa-mir-9851, hsa-mir-6857, hsa-mir-3184, hsa-mir-4530, hsa-mir-619,
hsa-mir-4284, hsa-mir-4721, hsa-mir-1288, hsa-mir-6509, hsa-mir-6843, hsa-mir-4292, hsa-mir-4685, hsa-mir-627, hsa-mir-941-5, hsa-mir-1206, hsa-mir-5001, hsa-mir-548h-3, hsa-mir-943, hsa-mir-4728, hsa-mir-1915, hsa-mir-6819, hsa-let-7c, hsa-mir-3609, hsa-mir-4435-1, hsa-mir-3193, hsa-mir-636, hsa-mir-6810, hsa-mir-30e, hsa-mir-12127, hsa-mir-378a,
hsa-mir-7976, hsa-mir-6780b, hsa-let-7g, hsa-mir-6882, hsa-mir-4765, hsa-mir-4750, hsa-mir-1255a, hsa-mir-98, hsa-mir-548k, hsa-mir-4435-2, hsa-mir-3915, hsa-mir-4772, hsa-mir-6825, hsa-mir-553, hsa-mir-6756, hsa-mir-580, hsa-mir-6510, hsa-mir-5009, hsa-mir-4655, hsa-mir-6816, hsa-mir-2052, hsa-mir-564, hsa-mir-1183, hsa-mir-4725, hsa-mir-4727,
hsa-mir-762, hsa-mir-4439, hsa-mir-3611, hsa-mir-658, hsa-mir-8078, hsa-mir-548au, hsa-mir-3928, hsa-mir-609, hsa-mir-1301, hsa-mir-4999, hsa-mir-497, hsa-mir-4447, hsa-mir-12119, hsa-mir-4658, hsa-mir-320b-2, hsa-mir-6746, hsa-mir-4654, hsa-mir-450a-1, hsa-mir-29b-2, hsa-mir-181b-2, hsa-mir-6864, hsa-mir-2278, hsa-mir-4748, hsa-mir-4500, hsa-mir-3173,
hsa-mir-148b, hsa-mir-576, hsa-mir-5010, hsa-mir-9-1, hsa-mir-4767, hsa-mir-922, hsa-mir-3613, hsa-mir-3137, hsa-mir-4467, hsa-mir-628, hsa-mir-1292, hsa-mir-6894, hsa-mir-544b, hsa-mir-3667, hsa-mir-4680, hsa-mir-27a, hsa-mir-641, hsa-mir-33a, hsa-mir-6862-1, hsa-mir-1909, hsa-mir-6774, hsa-mir-4793, hsa-mir-1304, hsa-mir-4440, hsa-mir-562,
hsa-mir-138-2, hsa-mir-548ao, hsa-mir-3121, hsa-mir-6879, hsa-mir-6850, hsa-mir-4651, hsa-mir-3199-2, hsa-mir-8063, hsa-mir-6735, hsa-mir-4633, hsa-mir-6075, hsa-mir-4486, hsa-mir-128-1, hsa-mir-613, hsa-mir-639, hsa-mir-1537, hsa-mir-28, hsa-mir-574, hsa-mir-4507, hsa-mir-4774, hsa-mir-6770-1, hsa-mir-3197, hsa-mir-650, hsa-mir-4426, hsa-let-7i,
hsa-mir-6826, hsa-mir-3912, hsa-mir-3134, hsa-mir-298, hsa-mir-4289, hsa-mir-139, hsa-mir-6824, hsa-mir-7706, hsa-mir-3610, hsa-mir-3183, hsa-mir-6889, hsa-mir-4722, hsa-mir-4526, hsa-mir-3150b, hsa-mir-3198-1, hsa-mir-1248, hsa-mir-4648, hsa-mir-6876, hsa-mir-6881, hsa-mir-6895, hsa-mir-3678, hsa-mir-1307, hsa-mir-5682, hsa-mir-638, hsa-mir-8057,
hsa-mir-634, hsa-mir-6506, hsa-mir-6842, hsa-mir-125b-1, hsa-mir-6805, hsa-mir-3935, hsa-mir-4450, hsa-mir-4457, hsa-mir-3943, hsa-mir-4282, hsa-mir-4428, hsa-mir-12135, hsa-mir-12125, hsa-mir-191, hsa-mir-4665, hsa-mir-3688-2, hsa-mir-124-1, hsa-mir-6511a-1, hsa-mir-137, hsa-mir-6817, hsa-mir-3939, hsa-mir-5706, hsa-mir-23a, hsa-mir-193a, hsa-mir-4470,
hsa-mir-1287, hsa-mir-548l, hsa-mir-6803, hsa-mir-4681, hsa-mir-6802, hsa-mir-2110, hsa-mir-151a, hsa-mir-6070, hsa-mir-4521, hsa-mir-4427, hsa-mir-4639, hsa-mir-760, hsa-mir-6722, hsa-mir-4308, hsa-mir-106b, hsa-mir-941-2, hsa-mir-6822, hsa-mir-1302-11, hsa-mir-3157, hsa-mir-555, hsa-mir-548v, hsa-mir-3665, hsa-mir-583, hsa-mir-9902-2, hsa-mir-6884,
hsa-mir-548d-1, hsa-mir-6870, hsa-let-7e, hsa-mir-378i, hsa-mir-20a, hsa-mir-6828, hsa-mir-199b, hsa-mir-5680, hsa-mir-625, hsa-mir-6859-1, hsa-mir-3135a, hsa-mir-33b, hsa-mir-542, hsa-mir-6769b, hsa-mir-101-1, hsa-mir-6077, hsa-mir-6776, hsa-mir-1914, hsa-mir-135b, hsa-mir-6854, hsa-mir-30b, hsa-mir-3124, hsa-mir-7111, hsa-mir-4646, hsa-mir-8089,
hsa-mir-99a, hsa-mir-5692c-2, hsa-mir-4707, hsa-mir-3136, hsa-mir-6807, hsa-mir-548at, hsa-mir-10a, hsa-mir-1343, hsa-mir-4700, hsa-mir-6736, hsa-mir-6855, hsa-mir-3194, hsa-mir-1302-5, hsa-mir-3960, hsa-mir-326, hsa-mir-4438, hsa-mir-3684, hsa-mir-607, hsa-mir-6745, hsa-mir-1285-2, hsa-mir-5582, hsa-mir-550a-2, hsa-mir-4306, hsa-mir-6833, hsa-mir-6804,
hsa-mir-1296, hsa-mir-340, hsa-mir-550a-1, hsa-mir-548t, hsa-mir-181a-2, hsa-mir-6781, hsa-mir-4635, hsa-mir-1302-3, hsa-mir-7151, hsa-mir-9986, hsa-mir-492, hsa-mir-15b, hsa-mir-3202-1, hsa-mir-887, hsa-mir-301b, hsa-mir-3691, hsa-mir-4451, hsa-mir-4653, hsa-mir-6762, hsa-mir-4477a, hsa-mir-6800, hsa-mir-1200, hsa-mir-6796, hsa-mir-643, hsa-mir-210,
hsa-mir-4647, hsa-mir-5195, hsa-mir-4785, hsa-mir-92a-1, hsa-mir-153-2, hsa-mir-6832, hsa-mir-19a, hsa-mir-12136, hsa-mir-105-2, hsa-mir-569, hsa-mir-126, hsa-mir-570, hsa-mir-8074, hsa-mir-195, hsa-mir-10525, hsa-mir-5708, hsa-mir-3649, hsa-mir-3972, hsa-mir-6887, hsa-mir-2276, hsa-mir-6502, hsa-mir-6877, hsa-mir-4523, hsa-mir-548x-2, hsa-mir-6513,
hsa-mir-3200, hsa-mir-6767, hsa-mir-4754, hsa-mir-4298, hsa-mir-548s, hsa-mir-4762, hsa-mir-765, hsa-mir-595, hsa-mir-3152, hsa-mir-203a, hsa-mir-4751, hsa-mir-1245a, hsa-mir-3133, hsa-mir-6837, hsa-mir-657, hsa-mir-1265, hsa-mir-626, hsa-mir-8077, hsa-mir-491, hsa-mir-718, hsa-mir-548ar, hsa-mir-182, hsa-mir-4425, hsa-mir-591, hsa-mir-3191,
hsa-mir-6769a, hsa-mir-3158-1, hsa-mir-5087, hsa-mir-8086, hsa-mir-320e, hsa-mir-6865, hsa-mir-767, hsa-mir-802, hsa-mir-4787, hsa-mir-3614, hsa-mir-5089, hsa-mir-181b-1, hsa-mir-4663, hsa-mir-9899, hsa-mir-589, hsa-mir-449c, hsa-mir-4744, hsa-mir-3973, hsa-mir-1913, hsa-mir-3119-2, hsa-mir-4738, hsa-mir-598, hsa-mir-934, hsa-mir-486-1, hsa-mir-6869,
hsa-mir-339, hsa-mir-3940, hsa-mir-7155, hsa-mir-6784, hsa-mir-12124, hsa-mir-623, hsa-mir-12129, hsa-mir-4669, hsa-mir-7844, hsa-mir-6806, hsa-mir-1255b-2, hsa-mir-3934, hsa-mir-365a, hsa-mir-3675, hsa-mir-5585, hsa-mir-6730, hsa-mir-3913-2, hsa-mir-6836, hsa-mir-6755, hsa-mir-6787, hsa-mir-449b, hsa-mir-615, hsa-mir-5703, hsa-mir-99b, hsa-mir-3176,
hsa-mir-5003, hsa-mir-4691, hsa-mir-30c-1, hsa-mir-548a-3, hsa-mir-4794, hsa-mir-26b, hsa-mir-4258, hsa-mir-6073, hsa-mir-3944, hsa-mir-216b, hsa-mir-6748, hsa-mir-1972-1, hsa-mir-4263, hsa-mir-449a, hsa-mir-4789, hsa-mir-4512, hsa-mir-193b, hsa-mir-6089-1, hsa-mir-671, hsa-mir-8066, hsa-mir-3945, hsa-mir-551b, hsa-mir-567, hsa-mir-4676, hsa-mir-1243,
hsa-mir-130b, hsa-mir-6721, hsa-mir-7150, hsa-mir-3122, hsa-mir-1303, hsa-mir-1843, hsa-mir-3907, hsa-mir-4734, hsa-mir-219b, hsa-mir-933, hsa-mir-661, hsa-mir-5190, hsa-mir-1908, hsa-mir-9-3, hsa-mir-335, hsa-mir-3648-2, hsa-mir-6875, hsa-mir-614, hsa-mir-6529, hsa-mir-6516, hsa-mir-6863, hsa-mir-3180-1, hsa-mir-4278, hsa-mir-6835, hsa-mir-558,
hsa-mir-4420, hsa-mir-548aq, hsa-mir-3677, hsa-mir-4320, hsa-mir-484, hsa-mir-6801, hsa-mir-4446, hsa-mir-1199, hsa-mir-548al, hsa-mir-6798, hsa-mir-4458, hsa-mir-6757, hsa-mir-6777, hsa-mir-9902-1, hsa-mir-6773, hsa-mir-4538, hsa-mir-652, hsa-mir-103a-1, hsa-mir-601, hsa-mir-6763, hsa-mir-361, hsa-mir-6868, hsa-mir-3925, hsa-mir-3686, hsa-mir-12130,
hsa-mir-196a-1, hsa-mir-548n, hsa-mir-1184-1, hsa-mir-27b, hsa-mir-4640, hsa-mir-6831, hsa-mir-6808, hsa-mir-365b, hsa-mir-1267, hsa-mir-1976, hsa-mir-3180-3, hsa-mir-12115, hsa-mir-3139, hsa-mir-4422, hsa-mir-4638, hsa-mir-6715a, hsa-mir-8075, hsa-mir-4786, hsa-mir-6891, hsa-mir-711, hsa-mir-4489, hsa-mir-6515, hsa-mir-4657, hsa-mir-586, hsa-mir-4693,
hsa-mir-3202-2, hsa-mir-505, hsa-mir-218-2, hsa-mir-1245b, hsa-mir-3125, hsa-mir-3190, hsa-mir-130a, hsa-mir-941-3, hsa-mir-10395, hsa-mir-548ac, hsa-mir-4795, hsa-mir-16-1, hsa-mir-6867, hsa-mir-10393, hsa-mir-12114, hsa-mir-1244-3, hsa-mir-4666a, hsa-mir-1825, hsa-mir-6775, hsa-mir-3138, hsa-mir-603, hsa-mir-4706, hsa-mir-3680-2, hsa-mir-6750, hsa-mir-12132,
hsa-mir-3605, hsa-mir-4499, hsa-mir-1238, hsa-mir-12117, hsa-mir-5698, hsa-mir-4709, hsa-mir-221, hsa-mir-6768, hsa-mir-664a, hsa-mir-5047, hsa-mir-6734, hsa-mir-3127, hsa-mir-1290, hsa-mir-1233-1, hsa-mir-548j, hsa-mir-4295, hsa-mir-93, hsa-mir-4315-1, hsa-mir-3142, hsa-mir-4758, hsa-mir-3658, hsa-mir-11399, hsa-mir-3153, hsa-mir-7855, hsa-mir-5193,
hsa-mir-1278, hsa-mir-1237, hsa-mir-4421, hsa-mir-4673, hsa-mir-3174, hsa-mir-4442, hsa-mir-3646, hsa-mir-7856, hsa-mir-338, hsa-mir-183, hsa-mir-8071-1, hsa-mir-620, hsa-mir-146a, hsa-mir-556, hsa-mir-6079, hsa-mir-6090, hsa-mir-4715, hsa-mir-10397, hsa-mir-6815, hsa-mir-548u, hsa-mir-6779, hsa-mir-1244-1, hsa-mir-2909, hsa-mir-149, hsa-mir-5571,
hsa-mir-1276, hsa-mir-1294, hsa-mir-4325, hsa-mir-1229, hsa-mir-499a, hsa-mir-5091, hsa-mir-9718, hsa-mir-320a, hsa-mir-6751, hsa-mir-7109, hsa-mir-4449, hsa-mir-5191, hsa-mir-153-1, hsa-mir-2861, hsa-mir-1302-9, hsa-mir-1262, hsa-mir-6504, hsa-mir-11401, hsa-mir-1249, hsa-mir-4448, hsa-mir-1234, hsa-mir-3680-1, hsa-mir-25, hsa-mir-4534, hsa-mir-12121,
hsa-mir-1225, hsa-mir-4712, hsa-mir-9900, hsa-mir-5192, hsa-mir-7161, hsa-mir-345, hsa-mir-3188, hsa-mir-4773-1, hsa-mir-24-2, hsa-mir-6500, hsa-mir-6847, hsa-mir-3651, hsa-mir-548aa-2, hsa-mir-6856, hsa-mir-4782, hsa-mir-3167, hsa-mir-744, hsa-mir-1273c, hsa-let-7f-2, hsa-mir-5094, hsa-mir-4756, hsa-mir-5690, hsa-mir-30a, hsa-mir-3170, hsa-mir-4518,
hsa-mir-6785, hsa-mir-4701, hsa-mir-4779, hsa-mir-3128, hsa-mir-6754, hsa-mir-7848, hsa-mir-378d-2, hsa-mir-3657, hsa-mir-548ax, hsa-mir-6818, hsa-mir-4520-2, hsa-mir-632, hsa-mir-6780a, hsa-mir-4496, hsa-mir-6752, hsa-mir-568, hsa-mir-10522, hsa-mir-5590, hsa-mir-4662b, hsa-mir-5196, hsa-mir-6749, hsa-mir-6844, hsa-mir-4746, hsa-mir-140, hsa-mir-450b,
hsa-mir-3166, hsa-mir-3148, hsa-mir-4644, hsa-mir-6811, hsa-mir-181d, hsa-mir-5695, hsa-mir-218-1, hsa-mir-1178, hsa-mir-1227, hsa-mir-3177, hsa-mir-4800, hsa-mir-659, hsa-mir-3615, hsa-mir-761, hsa-mir-3918, hsa-mir-605, hsa-mir-3922, hsa-mir-4437, hsa-mir-3161, hsa-mir-6766, hsa-mir-125b-2, hsa-mir-4726, hsa-mir-1291, hsa-mir-378e, hsa-mir-6848,
hsa-mir-423, hsa-mir-222, hsa-mir-5696, hsa-mir-649, hsa-mir-6886, hsa-mir-4531, hsa-mir-1282, hsa-mir-7-1, hsa-mir-3618, hsa-mir-7112, hsa-mir-342, hsa-mir-5704, hsa-mir-621, hsa-mir-143, hsa-mir-1289-1, hsa-mir-3910-2, hsa-mir-141, hsa-mir-612, hsa-mir-4301, hsa-mir-4690, hsa-mir-548h-5, hsa-mir-548aw, hsa-mir-1266, hsa-mir-6717, hsa-mir-3620,
hsa-mir-7850, hsa-mir-5588, hsa-mir-5187, hsa-mir-548o-2, hsa-mir-7160, hsa-mir-3159, hsa-mir-6770-3, hsa-mir-5572, hsa-mir-223, hsa-mir-1244-2, hsa-mir-3917, hsa-mir-95, hsa-mir-548bb, hsa-mir-663a, hsa-mir-4511, hsa-mir-6733, hsa-mir-7107, hsa-mir-584, hsa-mir-4733, hsa-mir-548z, hsa-mir-4736, hsa-mir-6511b-1, hsa-mir-10523, hsa-mir-4444-2, hsa-mir-640,
hsa-mir-3662, hsa-mir-4287, hsa-mir-10394, hsa-mir-16-2, hsa-mir-3117, hsa-mir-6740, hsa-mir-4696, hsa-mir-4520-1, hsa-mir-4645, hsa-mir-5697, hsa-mir-4502, hsa-mir-4766, hsa-mir-6744, hsa-mir-4514, hsa-mir-629, hsa-mir-4771-2, hsa-mir-4503, hsa-mir-938, hsa-mir-5692b, hsa-mir-17, hsa-mir-4730, hsa-mir-4716, hsa-mir-6771, hsa-mir-6839, hsa-mir-181a-1,
hsa-mir-602, hsa-mir-103a-2, hsa-mir-4761, hsa-mir-6514, hsa-mir-921, hsa-mir-4764, hsa-mir-5787, hsa-mir-6862-2, hsa-mir-3714, hsa-mir-4323, hsa-mir-296, hsa-mir-3181, hsa-mir-4488, hsa-mir-4729, hsa-mir-596, hsa-mir-454, hsa-let-7a-2, hsa-mir-1281, hsa-mir-6508, hsa-mir-4492, hsa-mir-513b, hsa-mir-22, hsa-mir-5004, hsa-mir-6783, hsa-mir-3655,
hsa-mir-579, hsa-mir-4482, hsa-mir-593, hsa-mir-6741, hsa-mir-3936, hsa-mir-6852, hsa-mir-630, hsa-mir-4674, hsa-mir-12120, hsa-mir-2355, hsa-mir-2116, hsa-mir-1322, hsa-mir-6858, hsa-mir-2682, hsa-mir-6731, hsa-mir-6793, hsa-mir-4687, hsa-mir-375, hsa-mir-200c, hsa-mir-10400, hsa-mir-4285, hsa-mir-5684, hsa-mir-4508, hsa-mir-6718, hsa-mir-4504,
hsa-mir-4515, hsa-mir-548d-2, hsa-mir-1205, hsa-mir-646, hsa-mir-198, hsa-mir-6814, hsa-mir-15a, hsa-mir-1285-1, hsa-mir-616, hsa-mir-199a-1, hsa-mir-3156-1, hsa-mir-1231, hsa-mir-6133, hsa-mir-4444-1, hsa-mir-7845, hsa-mir-7847, hsa-mir-6799, hsa-mir-4659a, hsa-mir-1204, hsa-mir-6871, hsa-mir-150, hsa-mir-550a-3, hsa-mir-4487, hsa-mir-5197, hsa-mir-4537,
hsa-mir-6743, hsa-mir-378j, hsa-mir-1972-2, hsa-mir-5587, hsa-mir-1284, hsa-mir-6084, hsa-mir-941-4, hsa-mir-3942, hsa-mir-5194, hsa-mir-4539, hsa-mir-4678, hsa-mir-1236, hsa-mir-644a, hsa-mir-5188, hsa-mir-3198-2, hsa-mir-575, hsa-mir-3908, hsa-mir-590, hsa-mir-107, hsa-mir-6747, hsa-mir-23b, hsa-mir-1269b, hsa-mir-6866, hsa-mir-7974, hsa-mir-4259,
hsa-mir-559, hsa-mir-6851, hsa-mir-4641, hsa-mir-6772, hsa-mir-1302-7, hsa-mir-5581, hsa-mir-125a, hsa-mir-6813, hsa-mir-7113, hsa-mir-8085, hsa-mir-4775, hsa-mir-4747, hsa-mir-6880, hsa-mir-6893, hsa-mir-5689, hsa-mir-600, hsa-mir-10396a, hsa-mir-6739, hsa-mir-6512
